Isolated Microphthalmia with Coloboma 5
Rattus norvegicus, Rat Genome Database disease ontology annotations

Identifier: DOID:9004387
Synonyms: MCOPCB5
Parent terms: is a Isolated Microphthalmia with Coloboma
Evidence codes: ISO sequence orthology

Genes annotated directly (1):
- Shh (sonic hedgehog signaling molecule): ISO from CTD; ISO from OMIM; ISO from ClinVar PMID:10556296
